Organism: Drosophila melanogaster
Source: Gene Ontology annotations
Aspect: molecular function
Evidence codes: ISM sequence model

Genes annotated directly (8):
- mt:tRNA:Cys-GCA (mitochondrial transfer RNA:Cysteine-GCA): enables, ISM PMID:18957446
- tRNA:Cys-GCA-1-1 (transfer RNA:Cysteine-GCA 1-1): enables, ISM PMID:26673694
- tRNA:Cys-GCA-1-2 (transfer RNA:Cysteine-GCA 1-2): enables, ISM PMID:26673694
- tRNA:Cys-GCA-1-3 (transfer RNA:Cysteine-GCA 1-3): enables, ISM PMID:26673694
- tRNA:Cys-GCA-1-4 (transfer RNA:Cysteine-GCA 1-4): enables, ISM PMID:26673694
- tRNA:Cys-GCA-2-1 (transfer RNA:Cysteine-GCA 2-1): enables, ISM PMID:26673694
- tRNA:Cys-GCA-3-1 (transfer RNA:Cysteine-GCA 3-1): enables, ISM PMID:26673694
- tRNA:Cys-GCA-4-1 (transfer RNA:Cysteine-GCA 4-1): enables, ISM PMID:26673694

GO term: UGC codon-amino acid adaptor activity
A triplet codon-amino acid adaptor activity that recognizes a UGC codon.
Identifier: GO:0033414
Synonyms: TGC codon-amino acid adaptor activity
Parent terms: is a triplet codon-amino acid adaptor activity
